Phenotype: Osteolysis
Organism: Homo sapiens
Source: Human Phenotype Ontology gene annotations
Osteolysis refers to the destruction of bone through bone resorption with removal or loss of calcium.
Identifier: HP:0002797
Synonyms: Breakdown of bone; Increased bone resorption; Osteolytic defects of bones
Parent terms: is a Abnormal bone structure
Child terms with annotated genes: Progressive clavicular acroosteolysis (3); Osteolysis involving bones of the lower limbs (14); Mandibular osteolysis (1); Rib osteolysis (1); Osteolysis involving bones of the upper limbs (23)

Genes with this phenotype in their diseases (74):
- ANTXR2 (ANTXR cell adhesion molecule 2): hyaline fibromatosis syndrome (OMIM:228600); Juvenile hyaline fibromatosis (ORPHA:2028, occasional)
- APC (APC regulator of Wnt signaling pathway): Desmoid tumor (ORPHA:873, occasional)
- ASXL1 (ASXL transcriptional regulator 1): Aggressive systemic mastocytosis (ORPHA:98850, occasional)
- ATP7A (ATPase copper transporting alpha): Occipital horn syndrome (ORPHA:198, occasional)
- BANF1 (barrier to autointegration nuclear assembly factor 1): Nestor-Guillermo progeria syndrome (OMIM:614008, 4/4)
- BUB1 (BUB1 mitotic checkpoint serine/threonine kinase): Mosaic variegated aneuploidy syndrome (ORPHA:1052, occasional)
- BUB1B (BUB1 mitotic checkpoint serine/threonine kinase B): Mosaic variegated aneuploidy syndrome (ORPHA:1052, occasional)
- BUB3 (BUB3 mitotic checkpoint protein): Mosaic variegated aneuploidy syndrome (ORPHA:1052, occasional)
- CAV1 (caveolin 1): Diffuse cutaneous systemic sclerosis (ORPHA:220393, frequent)
- CBL (Cbl proto-oncogene): Aggressive systemic mastocytosis (ORPHA:98850, occasional)
- CCN2 (cellular communication network factor 2): Diffuse cutaneous systemic sclerosis (ORPHA:220393, frequent)
- CCND1 (cyclin D1): Multiple myeloma (ORPHA:29073, frequent)
- CCR6 (C-C motif chemokine receptor 6): Diffuse cutaneous systemic sclerosis (ORPHA:220393, frequent)
- CDKN1B (cyclin dependent kinase inhibitor 1B): Multiple endocrine neoplasia type 1 (ORPHA:652, occasional)
- CDKN2B (cyclin dependent kinase inhibitor 2B): Multiple endocrine neoplasia type 1 (ORPHA:652, occasional)
- CEP57 (centrosomal protein 57): Mosaic variegated aneuploidy syndrome (ORPHA:1052, occasional)
- CHEK2 (checkpoint kinase 2): Osteosarcoma (ORPHA:668, very frequent)
- CTNNB1 (catenin beta 1): Desmoid tumor (ORPHA:873, occasional)
- CTSC (cathepsin C): Papillon-Lefèvre syndrome (ORPHA:678, occasional)
- ELMO2 (engulfment and cell motility 2): Ramon syndrome (ORPHA:3019, very frequent)
- ELP1 (elongator acetyltransferase complex subunit 1): Familial dysautonomia (ORPHA:1764, occasional)
- FGFR1 (fibroblast growth factor receptor 1): Encephalocraniocutaneous lipomatosis (ORPHA:2396, frequent)
- GATA1 (GATA binding protein 1): Congenital erythropoietic porphyria (ORPHA:79277, very rare)
- GBA1 (glucosylceramidase beta 1): Gaucher disease type 3 (ORPHA:77261, very frequent); Gaucher disease type 1 (ORPHA:77259, very frequent)
- GJB2 (gap junction protein beta 2): Keratoderma hereditarium mutilans (ORPHA:494, occasional)
- GNPTAB (N-acetylglucosamine-1-phosphate transferase subunits alpha and beta): Mucolipidosis type III alpha/beta (ORPHA:423461, occasional)
- HLA-DRB1 (major histocompatibility complex, class II, DR beta 1): Diffuse cutaneous systemic sclerosis (ORPHA:220393, frequent)
- HNRNPA1 (heterogeneous nuclear ribonucleoprotein A1): Inclusion body myopathy with Paget disease of bone and frontotemporal dementia (ORPHA:52430, frequent)
- HNRNPA2B1 (heterogeneous nuclear ribonucleoprotein A2/B1): Inclusion body myopathy with Paget disease of bone and frontotemporal dementia (ORPHA:52430, frequent)
- HPGD (15-hydroxyprostaglandin dehydrogenase): Pachydermoperiostosis (ORPHA:2796, frequent)
- IDH1 (isocitrate dehydrogenase (NADP(+)) 1): Ollier disease (ORPHA:296, very frequent); Maffucci syndrome (ORPHA:163634, very frequent)
- IDH2 (isocitrate dehydrogenase (NADP(+)) 2): Ollier disease (ORPHA:296, very frequent); Maffucci syndrome (ORPHA:163634, very frequent)
- IL1RN (interleukin 1 receptor antagonist): sterile multifocal osteomyelitis with periostitis and pustulosis (OMIM:612852, 11/12)
- IRF5 (interferon regulatory factor 5): Diffuse cutaneous systemic sclerosis (ORPHA:220393, frequent)
- KIF1A (kinesin family member 1A): Hereditary sensory and autonomic neuropathy type 2 (ORPHA:970, very frequent)
- KRAS (KRas proto-oncogene, GTPase): Encephalocraniocutaneous lipomatosis (ORPHA:2396, frequent)
- LMNA (lamin A/C): Hutchinson-Gilford progeria syndrome (OMIM:176670); Mandibuloacral dysplasia with type A lipodystrophy (ORPHA:90153, very frequent)
- MAFB (MAF bZIP transcription factor B): Multicentric carpo-tarsal osteolysis with or without nephropathy (ORPHA:2774, very frequent)
- MAN2B1 (mannosidase alpha class 2B member 1): Alpha-mannosidosis, infantile form (ORPHA:309282, occasional)
- MAP2K1 (mitogen-activated protein kinase kinase 1): Langerhans cell histiocytosis (ORPHA:389, very frequent)
- MBTPS2 (membrane bound transcription factor peptidase, site 2): Mutilating palmoplantar keratoderma with periorificial keratotic plaques (ORPHA:659, occasional)
- MEN1 (menin 1): Multiple endocrine neoplasia type 1 (ORPHA:652, occasional)
- MMP14 (matrix metallopeptidase 14): Multicentric osteolysis-nodulosis-arthropathy spectrum (ORPHA:371428, very frequent)
- MMP2 (matrix metallopeptidase 2): Multicentric osteolysis-nodulosis-arthropathy spectrum (ORPHA:371428, very frequent)
- NF1 (neurofibromin 1): 17q11 microdeletion syndrome (ORPHA:97685, occasional)
- NOTCH2 (notch receptor 2): Hajdu-Cheney syndrome (ORPHA:955, very frequent)
- NOTCH3 (notch receptor 3): Infantile myofibromatosis (ORPHA:2591, occasional)
- NRAS (NRAS proto-oncogene, GTPase): Langerhans cell histiocytosis (ORPHA:389, very frequent)
- PDGFRB (platelet derived growth factor receptor beta): Infantile myofibromatosis (ORPHA:2591, occasional)
- PERP (p53 apoptosis effector related to PMP22): Mutilating palmoplantar keratoderma with periorificial keratotic plaques (ORPHA:659, occasional)
- PIGL (phosphatidylinositol glycan anchor biosynthesis class L): CHIME syndrome (ORPHA:3474, occasional)
- PTH1R (parathyroid hormone 1 receptor): Ollier disease (ORPHA:296, very frequent)
- RB1 (RB transcriptional corepressor 1): Osteosarcoma (ORPHA:668, very frequent)
- RETREG1 (reticulophagy regulator 1): Hereditary sensory and autonomic neuropathy type 2 (ORPHA:970, very frequent)
- RUNX1 (RUNX family transcription factor 1): Aggressive systemic mastocytosis (ORPHA:98850, occasional)
- SCARB2 (scavenger receptor class B member 2): Gaucher disease type 1 (ORPHA:77259, very frequent)
- SCN9A (sodium voltage-gated channel alpha subunit 9): Hereditary sensory and autonomic neuropathy type 2 (ORPHA:970, very frequent)
- SH3PXD2B (SH3 and PX domains 2B): Frank-Ter Haar syndrome (ORPHA:137834, very frequent)
- SLC29A3 (solute carrier family 29 member 3): H syndrome (ORPHA:168569, occasional)
- SLCO2A1 (solute carrier organic anion transporter family member 2A1): Pachydermoperiostosis (ORPHA:2796, frequent)
- SQSTM1 (sequestosome 1): Paget disease of bone 3 (OMIM:167250)
- SRSF2 (serine and arginine rich splicing factor 2): Aggressive systemic mastocytosis (ORPHA:98850, occasional)
- TET2 (tet methylcytosine dioxygenase 2): Aggressive systemic mastocytosis (ORPHA:98850, occasional)
- TNFRSF11A (TNF receptor superfamily member 11a): familial expansile osteolysis (OMIM:174810, 12/20); Paget disease of bone 2, early-onset (OMIM:602080)
- TP53 (tumor protein p53): Osteosarcoma (ORPHA:668, very frequent)
- TRIP13 (thyroid hormone receptor interactor 13): Mosaic variegated aneuploidy syndrome (ORPHA:1052, occasional)
- TRPV3 (transient receptor potential cation channel subfamily V member 3): Mutilating palmoplantar keratoderma with periorificial keratotic plaques (ORPHA:659, occasional)
- UROD (uroporphyrinogen decarboxylase): Hepatoerythropoietic porphyria (ORPHA:95159, very rare)
- UROS (uroporphyrinogen III synthase): congenital erythropoietic porphyria (OMIM:263700); Congenital erythropoietic porphyria (ORPHA:79277, very rare)
- VCP (valosin containing protein): Inclusion body myopathy with Paget disease of bone and frontotemporal dementia (ORPHA:52430, frequent)
- VDR (vitamin D receptor): Hypocalcemic vitamin D-resistant rickets (ORPHA:93160, very frequent)
- WNK1 (WNK lysine deficient protein kinase 1): Hereditary sensory and autonomic neuropathy type 2 (ORPHA:970, very frequent)
- ZBTB20 (zinc finger and BTB domain containing 20): Intellectual disability-cataracts-calcified pinnae-myopathy syndrome (ORPHA:3042, very frequent)
- ZMPSTE24 (zinc metallopeptidase STE24): Mandibuloacral dysplasia with type B lipodystrophy (ORPHA:90154, very frequent)

Genes in whose patients this phenotype was looked for and not seen (1):
- PDGFRB : ocular pterygium-digital keloid dysplasia syndrome (OMIM:621091, 0/3)

Further genes annotated to more specific terms (9):
ASAH1, ATL3, COL3A1, CTSK, DDR2, FLNA, IFIH1, MTX2, RIGI
